microRNA set: SNHG15
Species: Homo sapiens
Database: miEAA, NPInter mature

microRNAs (56):
hsa-miR-125a-3p, hsa-miR-125b-5p, hsa-miR-127-5p, hsa-miR-1306-3p, hsa-miR-132-3p, hsa-miR-141-3p, hsa-miR-151a-3p, hsa-miR-152-3p, hsa-miR-186-3p, hsa-miR-18a-3p, hsa-miR-18b-5p, hsa-miR-193b-3p, hsa-miR-199a-5p, hsa-miR-199b-5p, hsa-miR-200a-5p, hsa-miR-200c-3p, hsa-miR-204-3p, hsa-miR-208b-3p, hsa-miR-211-3p, hsa-miR-212-5p, hsa-miR-224-5p, hsa-miR-28-3p, hsa-miR-299-3p, hsa-miR-300, hsa-miR-3184-3p,
hsa-miR-326, hsa-miR-330-3p, hsa-miR-338-3p, hsa-miR-342-3p, hsa-miR-346, hsa-miR-365a-3p, hsa-miR-365b-3p, hsa-miR-371a-3p, hsa-miR-378a-5p, hsa-miR-378b, hsa-miR-378c, hsa-miR-378d, hsa-miR-378f, hsa-miR-381-3p, hsa-miR-422a, hsa-miR-433-3p, hsa-miR-452-3p, hsa-miR-4735-5p, hsa-miR-485-3p, hsa-miR-493-5p, hsa-miR-494-3p, hsa-miR-499a-3p, hsa-miR-520f-3p, hsa-miR-532-3p, hsa-miR-542-3p,
hsa-miR-613, hsa-miR-6866-3p, hsa-miR-6884-5p, hsa-miR-874-3p, hsa-miR-877-3p, hsa-miR-9-5p
